Organism: Pseudomonas aeruginosa PAO1
Source: Gene Ontology annotations
Aspect: biological process
Evidence codes: IMP mutant phenotype

Genes annotated directly (1):
- PA5134 (carboxyl-terminal protease): involved in, IMP PMID:24082078

Further genes annotated to more specific terms (15):
- bamD
- omlA (outer membrane lipoprotein OmlA)
- opr86 (outer membrane protein Opr86)
- ostA (organic solvent tolerance protein OstA)
- PA0938 (hypothetical protein)
- PA2543 (hypothetical protein)
- PA3800 (outer membrane protein assembly factor BamB)
- PA3988 (hypothetical protein)
- PA4459 (hypothetical protein)
- PA4460 (hypothetical protein)
- surA (chaperone SurA)
- wbpH (glycosyltransferase WbpH)
- wzx (O-antigen translocase)
- wzy (B-band O-antigen polymerase)
- wzz (O-antigen chain length regulator)

GO term: cell envelope organization
A process that is carried out at the cellular level which results in the assembly, arrangement of constituent parts, or disassembly of the cell envelope, everything external to, but not including, the cytoplasmic membrane of bacteria, encompassing the periplasmic space, cell wall, and outer membrane if present.
Identifier: GO:0043163
Synonyms: cell envelope organisation
Parent terms: is a external encapsulating structure organization
Child terms with annotated genes: Gram-negative-bacterium-type cell outer membrane assembly (15)
